abnormal papillary duct morphology
Mus musculus, Mouse Genome Informatics, Mammalian Phenotype annotations of single-gene genotypes

any structural anomaly of the largest straight excretory ducts in the kidney medulla and papillae that are a continuation of the collecting tubules, and that open into the area cribosa

Identifier: MP:0011331
Synonyms: abnormal Bellini's duct morphology; abnormal duct of Bellini morphology
Parent terms: is a abnormal kidney collecting duct morphology

Genes whose perturbation gives this phenotype (5):
- Dlg5 (discs large MAGUK scaffold protein 5): Dlg5<tm1Vv>/Dlg5<tm1Vv> PMID:17765678
- Fgf7 (fibroblast growth factor 7): Fgf7<tm1Efu>/Fgf7<tm1Efu> PMID:9876183
- Pkd2 (polycystin 2, transient receptor potential cation channel): Pkd2<tm1Gwu>/Pkd2<tm1Gwu> PMID:18782757
- Pkhd1 (polycystic kidney and hepatic disease 1): Pkhd1<tm1Gwu>/Pkhd1<tm1Gwu> PMID:18235088
- Umod (uromodulin): Umod<tm1Xrw>/Umod<tm1Xrw> PMID:20591941
